Diabetic Nephropathies
Mus musculus, miEAA, MNDR mature

microRNAs (5):
- mmu-miR-1247-5p
- mmu-miR-146a-5p
- mmu-miR-192-5p
- mmu-miR-23b-3p
- mmu-miR-346-5p
